GO term: brush border membrane
Species: Macaca mulatta
Database: Gene Ontology annotations
Description: The portion of the plasma membrane surrounding the brush border.
Identifier: GO:0031526
Parent terms: is a cell projection membrane; part of brush border; part of apical plasma membrane
Aspect: cellular component
Evidence codes: IBA biological aspect of ancestor; IEA electronic annotation; ISS sequence or structural similarity

Genes annotated directly (5):
- PLB1 (phospholipase B1): is active in, IBA
- SLC9A3 (solute carrier family 9 member A3): is active in, IBA
- GNA12 (G protein subunit alpha 12): is active in, IBA
- SLC6A19 (solute carrier family 6 member 19): located in, IEA | is active in, IBA
- ABCG2 (ATP binding cassette subfamily G member 2): located in, ISS

Genes annotated directly: located in, IEA (23):
SLC11A2 SLC17A4 B4GALT1 CD36 SLC7A11 PLD2 SLC34A3 TRPM6 CA4 CDHR2 LRP2 CLTRN NHERF1 SLC26A6 ACE2 SLC28A3 SLC28A1 SLC7A9 CDHR5 DRD5 SLC22A5 SLC27A4 SLC6A18

Genes annotated directly: is active in, IBA | located in, IEA (4):
ATP6V0A4, CYBRD1, SLC3A1, SLC75A1
